Organism: Homo sapiens
Source: Enrichr library BioPlex 2017
Set type: proteins that physically interact with the named protein or belong to its complex
Resource: http://bioplex.hms.harvard.edu/

Genes (18):
ABI1 ABI2 CEP170 CYFIP1 CYFIP2 DTNBP1 FGFR1OP2 HSPA9 NCK2 NCKAP1 SIKE1 SLMAP STRIP1 STRN STRN3 STRN4 WASF1 WASF2

Gene set: NHSL2
